LDHD (Homo sapiens): relations recorded in curated interaction databases

LDHD interacts with ACAD8 (IntAct/BioGRID) [PMID 26496610]; ACOT2 (BioGRID) [PMID 33961781]; ACSS1 (BioGRID) [PMID 33961781]; AFG2B (IntAct/BioGRID) [PMID 26496610]; BCORL1 (IntAct/BioGRID) [PMID 26496610]; CAND1 (BioGRID) [PMID 21145461]; CEP164 (IntAct/BioGRID) [PMID 26496610]; CGAS (IntAct/BioGRID) [PMID 26496610]; CKAP2 (IntAct/BioGRID) [PMID 26496610]; CNOT8 (IntAct/BioGRID) [PMID 26496610]; CSRP3 (BioGRID/HPRD) [PMID 12127981]; CUL3 (BioGRID) [PMID 21145461]; CUL5 (BioGRID) [PMID 21145461]; DHX30 (IntAct/BioGRID) [PMID 26496610]; DNLZ (BioGRID) [PMID 33961781]; ELOB (IntAct/BioGRID) [PMID 26496610]; FAM98A (IntAct/BioGRID) [PMID 26496610]; FBXO28 (IntAct/BioGRID) [PMID 26496610]; GSTK1 (BioGRID) [PMID 33961781]; MAGT1 (IntAct/BioGRID) [PMID 26496610]; MAP7D1 (IntAct/BioGRID) [PMID 26496610]; MARK2 (BioGRID) [PMID 26496610]; METTL8 (IntAct/BioGRID) [PMID 26496610]; MRPS21 (IntAct/BioGRID) [PMID 26496610]; MTCL2 (IntAct/BioGRID) [PMID 26496610].
LDHD interacts with MYH4 (IntAct/BioGRID) [PMID 26496610]; NDUFAF5 (BioGRID) [PMID 33961781]; NDUFAF7 (BioGRID) [PMID 33961781]; NIPBL (IntAct/BioGRID) [PMID 26496610]; NOP53 (IntAct/BioGRID) [PMID 26496610]; POLRMT (IntAct/BioGRID) [PMID 26496610]; PRKD2 (BioGRID) [PMID 30652415]; RACGAP1 (IntAct/BioGRID) [PMID 26496610]; REPIN1 (IntAct/BioGRID) [PMID 26496610]; RPAP3 (IntAct/BioGRID) [PMID 26496610]; RPL22L1 (IntAct/BioGRID) [PMID 26496610]; RPL30 (IntAct/BioGRID) [PMID 26496610]; SMNDC1 (IntAct/BioGRID) [PMID 26496610]; SP140L (IntAct/BioGRID) [PMID 26496610]; SPAG1 (IntAct/BioGRID) [PMID 26496610]; SUGP1 (IntAct/BioGRID) [PMID 26496610]; UBR7 (IntAct/BioGRID) [PMID 26496610]; VRK2 (IntAct/BioGRID) [PMID 26496610]; ZC3HAV1 (IntAct/BioGRID) [PMID 26496610]; ZGPAT (IntAct/BioGRID) [PMID 26496610]; ZKSCAN1 (IntAct/BioGRID) [PMID 26496610]; ZNF577 (BioGRID) [PMID 33961781]; ZW10 (IntAct/BioGRID) [PMID 26496610].